Organism: Homo sapiens
Source: miEAA, miRTarBase mature

microRNAs (3):
- hsa-miR-23b-3p
- hsa-miR-26b-5p
- hsa-miR-335-5p

microRNA set: CATSPERB
